# GO0032947 protein complex scaffold

Organism: Homo sapiens
Source: miEAA, miRWalk GO mature

microRNAs (64):
hsa-miR-124-3p, hsa-miR-32-5p, hsa-miR-33a-5p, hsa-miR-30a-5p, hsa-miR-484, hsa-miR-744-5p, hsa-miR-24-3p, hsa-let-7g-5p, hsa-miR-335-5p, hsa-miR-769-3p, hsa-miR-193b-3p, hsa-miR-130b-3p, hsa-miR-34a-5p, hsa-miR-505-5p, hsa-miR-133b, hsa-miR-210-3p, hsa-miR-100-5p, hsa-miR-331-3p, hsa-miR-215-5p, hsa-miR-30b-5p, hsa-let-7a-5p, hsa-miR-423-3p, hsa-miR-1-3p, hsa-miR-106b-5p, hsa-miR-424-5p,
hsa-miR-133a-3p, hsa-miR-20a-5p, hsa-miR-320a-3p, hsa-miR-148b-3p, hsa-miR-149-5p, hsa-miR-26b-5p, hsa-miR-324-3p, hsa-miR-151a-3p, hsa-miR-21-5p, hsa-miR-101-3p, hsa-miR-877-3p, hsa-miR-186-5p, hsa-miR-548b-3p, hsa-miR-7-5p, hsa-miR-296-3p, hsa-miR-375-3p, hsa-miR-93-5p, hsa-miR-92a-3p, hsa-miR-103a-3p, hsa-let-7e-5p, hsa-miR-34c-5p, hsa-miR-320c, hsa-miR-615-3p, hsa-let-7c-5p, hsa-miR-221-3p,
hsa-miR-34b-5p, hsa-miR-16-5p, hsa-miR-425-5p, hsa-miR-192-5p, hsa-miR-766-3p, hsa-miR-122-5p, hsa-let-7b-5p, hsa-miR-222-3p, hsa-miR-199a-5p, hsa-let-7f-5p, hsa-miR-23b-3p, hsa-miR-223-3p, hsa-miR-330-5p, hsa-miR-501-5p
